Organism: Sus scrofa
Source: Gene Ontology annotations
Aspect: molecular function
Evidence codes: IBA biological aspect of ancestor; IEA electronic annotation

Genes annotated directly (2):
- ST6GALNAC2: enables, IEA; IBA
- ST6GALNAC1: enables, IEA; IBA

Genes annotated directly: enables, IBA (4):
ST6GALNAC3, ST6GALNAC4, ST6GALNAC5, ST6GALNAC6

GO term: alpha-N-acetylgalactosaminide alpha-2,6-sialyltransferase activity
Catalysis of the reaction: CMP-N-acetylneuraminate + glycano-(1->3)-(N-acetyl-alpha-D-galactosaminyl)-glycoprotein = CMP + glycano-[(2->6)-alpha-N-acetylneuraminyl]-(N-acetyl-D-galactosaminyl)-glycoprotein.
Identifier: GO:0001665
Parent terms: is a sialyltransferase activity
